GO term: positive regulation of lamellipodium assembly
Species: Caenorhabditis elegans
Database: Gene Ontology annotations
Description: Any process that increases the rate, frequency or extent of the formation of a lamellipodium, a thin sheetlike extension of the surface of a migrating cell.
Identifier: GO:0010592
Parent terms: is a regulation of lamellipodium assembly; is a positive regulation of plasma membrane bounded cell projection assembly; is a positive regulation of lamellipodium organization
Regulates: positively regulates lamellipodium assembly
Aspect: biological process
Evidence codes: IBA biological aspect of ancestor

Genes annotated directly (1):
- Y57G11C.1147 (Protein BRICK1): involved in, IBA
